Organism: Mus musculus
Source: Alliance of Genome Resources disease annotations
Evidence codes: IEA electronic annotation; TAS traceable author statement

Associated genes (1):
- Dst (dystonin): implicated via orthology, IEA based on DST (Hsa) | implicated, TAS (Dst<Tg4>) PMID:24381311; TAS (Dst<dt-23Rbrc>) PMID:27693510

Disease: hereditary sensory and autonomic neuropathy type 6
A hereditary sensory and autonomic neuropathy characterized by neonatal hypotonia, respiratory and feeding difficulties, impaired psychomotor development, and autonomic abnormalities that has material basis in homozygous or compound heterozygous in the DST gene on chromosome 6p12.
Identifier: DOID:0070151
Synonyms: hereditary sensory and autonomic neuropathy, type VI; HSAN6; HSAN VI
Parent terms: is a hereditary sensory and autonomic neuropathy; is a autosomal recessive disease
